Gene set: MP_ABNORMAL_AMNION_MORPHOLOGY
Species: Mus musculus
Database: MSigDB 2026.2.Mm, Mammalian Phenotype Ontology
Description: any structural anomaly of the thin innermost layer of the extraembryonic membranes that contains the amniotic fluid; the membrane forms a closed sac in which the embryo and later, the fetus, is suspended and protected
Exact source: MP:0005029

Members (46):
- Cubn (cubilin)
- Prmt1 (protein arginine N-methyltransferase 1)
- Sephs1 (selenophosphate synthetase 1)
- Trim59 (tripartite motif-containing 59)
- Nodal (nodal growth differentiation factor)
- Dab2 (disabled 2, mitogen-responsive phosphoprotein)
- Lin9 (lin-9 DREAM MuvB core complex component)
- Cul3 (cullin 3)
- Ctnnb1 (catenin beta 1)
- Sec23a (SEC23 homolog A, COPII coat complex component)
- Rbm14 (RNA binding motif protein 14)
- Foxf1 (forkhead box F1)
- Paxip1 (PAX interacting (with transcription-activation domain) protein 1)
- Otx2 (orthodenticle homeobox 2)
- Gm42742
- Taf13 (TATA-box binding protein associated factor 13)
- Amn (amnionless)
- Bmp1 (bone morphogenetic protein 1)
- Fgf8 (fibroblast growth factor 8)
- Snai1 (snail family zinc finger 1)
- Tlx2 (T cell leukemia, homeobox 2)
- Tecr (trans-2,3-enoyl-CoA reductase)
- Cripto (cripto, EGF-CFC family member)
- Fn1 (fibronectin 1)
- Ptk2 (PTK2 protein tyrosine kinase 2)
- Ctdnep1 (CTD nuclear envelope phosphatase 1)
- Mtch2 (mitochondrial carrier 2)
- Smad2 (SMAD family member 2)
- Acvr1 (activin A receptor, type 1)
- Hnf4a (hepatic nuclear factor 4, alpha)
- Mecom (MDS1 and EVI1 complex locus)
- Palb2 (partner and localizer of BRCA2)
- Hsp90b1 (heat shock protein 90, beta (Grp94), member 1)
- Suz12 (SUZ12 polycomb repressive complex 2 subunit)
- Dhx9 (DExH-box helicase 9)
- Gnpnat1 (glucosamine-phosphate N-acetyltransferase 1)
- Mixl1 (Mix paired-like homeobox)
- Brca1 (breast cancer 1, early onset)
- Becn1 (beclin 1, autophagy related)
- Smad5 (SMAD family member 5)
- Hand1 (heart and neural crest derivatives expressed 1)
- Wnt3 (WNT family member 3)
- Nhlrc2 (NHL repeat containing 2)
- Sumo2 (small ubiquitin-like modifier 2)
- Brca2 (breast cancer 2, early onset)
- Pxn (paxillin)
